Transcription factor: TERB1 (telomere repeat binding bouquet formation protein 1)
Species: Homo sapiens
Database: ChEA3, GTEx co-expression library
Content: the 300 genes whose expression follows the factor's most closely across GTEx samples

Co-expressed genes (300):
C5orf47, MEIOB, DDX4, SYCP3, ASZ1, HORMAD2, SMC1B, RNF17, HORMAD1, CCDC172, DMRTC2, FKBP6, MAJIN, DAZL, RBM46, SYCP1, ZNF541, SPATA22, RBMXL2, LINC01206, TEX14, DMRTB1, STK31, SLC25A31, MOV10L1,
ZPBP2, EID3, SHCBP1L, KRABD1, TCAM1P, NUP210L, PSMA8, IHO1, REXO5, CCDC158, SPDYA, MAEL, LINC00837, HSF2BP, TERB2, DCAF4L2, HSF5, STAG3, TKTL2, ZCWPW1, EXD1, TBL2, SYNGR4, MEIOC, PHF7,
PIWIL1, ZPBP, C18orf63, ADAD2, TEX30, PPM1G, TESMIN, BOLL, IFT122, TSPYL6, WDR87, KDM5B, WDR62, TDRD5, SLC25A3P1, HDGFL1, TUBA3C, MEIOSIN, TOPAZ1, DNAJC5G, TDRD1, KASH5, ADAM2, KCTD19, DSCR8,
FMR1NB, AURKC, LINC01838, KDM4D, REDIC1, TEX101, LDHC, LINC00661, YBX2, SLC9B1, BRDT, DNAH8, AGBL5, TTC21A, CCDC87, C9orf43, CCT6B, DNAAF8, LINC02901, PABPC3, COX8C, RAD51AP2, CATSPERE, PRPS1L1, MORC1,
SAYSD1, SSX3, IQUB, USP29, SPINK2, GLB1L, SLCO6A1, POM121L2, LINC01015, MYADML, SENP1, SPATA8, PRDM9, LEF1-AS1, ACRBP, ATP8B5P, PFN4, LINC01606, SLC6A16, LDHAL6B, SPESP1, KRT18P55, LINC00567, TUBB4B, FAM228A,
LRRC36, SRRM2-AS1, ACR, TMEM225B, GGA1, LCA5L, FAM186B, C1orf94, SYCP2, DPY19L2P2, COX6B2, TPD52L3, DRC10, TDRD12, LRRIQ3, RNF32, CCDC42, DEUP1, SYCE3, PAPOLB, CATSPERG, BTG4, CATSPERT, RPL10L, SYCE1,
FAM225A, LRWD1, TDRG1, ANKRD7, PRR23A, MARCHF11, MROH2B, EFCAB6, TCP10L3, LINC00879, RPL39L, DYDC1, NAA11, SOX30, SPO11, SPACA1, ZFAND4, REC114, CALR3, ADAD1, ODF2, MRGBP, NUP188, C1orf167, LINC01019,
GTSF1, PRR19, ADAM30, MORC2-AS1, DPEP3, RBM44, CHCT1, AXDND1, SPATA33, KIF24, ADAM32, LINC02475, LINC00930, LINC00905, CCDC136, PPP3R2, EFCAB5, DNM1P46, BOD1L2, DRC5, ADAM18, CFAP206, STKLD1, LINC01815, ACRV1,
CCDC62, TTC29, KLHL10, SYCE2, ROPN1, RNF113B, C16orf95, TMPRSS12, PIH1D2, GK2, INCA1, UBE2L5, CFAP184, PCSK4, SEPTIN12, TUBA3D, ZC3H11D, CCDC157, CCDC110, ADAM29, FAR2P1, TSGA10, ZNF473, PDHA2, MARCHF10,
POTEC, DCAF4L1, RUVBL2, CCER1, CATSPERD, ANKRD31, AKAP3, C1orf56, NUTM1, CUL3, SPATA31F1, LINC00654, RGS22, LINC02367, TCP11, C16orf96, CAPN11, RIBC2, FAM225B, SPATA4, TULP2, CTCFL, RAD21L1, PPP1R2B, C5orf58,
C16orf90, IL13, DDX20, TCP10L, PRRC2A, SPATA16, ANKRD30BL, TPTE2, SPATA31D1, RAB11FIP5, FBXO24, SPA17, C11orf65, LINC02076, GPR137, MGAT4D, COX7B2, CNTD1, TSACC, CCDC83, FNDC11, ZMYND10, RSPH6A, DDX43, GAPDHS,
DYNLRB2, ABHD1, SPATA17, SAMD15, ERICH6, CETN3, PRKACG, FAM170A, DDI1, GKAP1, PRM1, TDRD10, FAM217A, RPGRIP1, ATP8B3, CCDC116, IZUMO4, TTLL13, CFAP53, ROPN1B, LINC01191, COIL, FOXN4, LINC02318, NT5C1B
